RERF-LC-FM
Homo sapiens, Harmonizome dataset COSMIC Cell Line Gene Mutation Profiles

cell line derived from lung (Catalogue of Somatic Mutations In Cancer)

Set type: cell line
Association: gene-cell line associations by mutation of gene in cell line
Measurement: gene mutation by data aggregation

Genes (802):
AASS, ABCA1, ABCA12, ABCA13, ABCA4, ABCB1, ABCB4, ABHD6, ACACA, ACACB, ACAN, ACER2, ACSF3, ACTL7A, ACTN3, ACTR1A, ADAMTS12, ADAMTS20, ADAMTSL2, ADCK1, ADCY4, ADCY5, ADCY6, ADCYAP1R1, ADGRA3,
ADRA1A, AGAP7P, AGMO, AGTR2, AHNAK, AHNAK2, AJAP1, AK7, AK9, AKTIP, ALDH1B1, ALDH1L2, ALMS1, ANKRD11, ANKRD36BP1, ANKRD36C, ANKS1B, ANXA7, AP3M2, APBB1, APH1B, APLF, APOB, APOBEC3D, ARAP2,
AREL1, ARFGEF2, ARHGAP40, ARHGEF38, ARHGEF5, ARID3C, ARL16, ASAP1, ASB2, ASPM, ASPSCR1, ASXL1, ATAD2B, ATP10D, ATP8B2, ATR, ATRNL1, AUH, B4GALNT2, BACE2, BAG3, BAHCC1, BANK1, BAZ1A, BBS4,
BCLAF1, BCOR, BDKRB2, BEND3, BPIFC, BRCA1, BRCA2, BRD10, BRD8, BRDT, BRINP3, BSPRY, C2CD3, C5, CABIN1, CABLES1, CACNA1E, CACNA1H, CACNA1I, CACNA2D3, CACNA2D4, CACNG2, CAMK2B, CAPN13, CARM1,
CASKIN1, CASP5, CASZ1, CBLB, CC2D1A, CC2D1B, CCAR2, CCDC136, CCDC88A, CCNI, CCR4, CCR6, CCT5, CD40, CD96, CDC20B, CDCP2, CDH20, CDHR5, CDK12, CDK14, CDK5RAP1, CDKL3, CECR2, CENPB,
CENPC, CEP120, CEP170, CEP43, CEP76, CES5A, CFLAR, CGB2, CHD1L, CHD3, CHRNA2, CKAP5, CLCN2, CLLU1-AS1, CLSTN2, CMAHP, CMKLR1, CNDP2, CNGB3, CNTF, CNTLN, CNTN5, CNTNAP5, COL11A1, COL22A1,
COL27A1, COL28A1, COL2A1, COL5A1, COL5A2, COL6A1, COL9A1, COL9A3, COLEC12, COMP, CORO2A, CP, CPNE5, CPNE9, CPSF1, CR1L, CRIP3, CRYBB3, CRYZ, CSMD1, CSMD2, CSPG4, CTNNA2, CTNND2, CYFIP2,
CYLD, CYP24A1, CYP2A7, CYP2B6, CYP7A1, DAO, DAPK1, DCC, DDX12P, DDX17, DDX60L, DEFB135, DENND4C, DGCR2, DGKI, DHX16, DIO3, DIP2A, DKKL1, DMBX1, DMRTB1, DNA2, DNAH14, DNAH17, DNAH3,
DOCK2, DOCK8, DOP1B, DPH7, DPP7, DPYSL3, DRGX, DSC1, DSCAM, DSTYK, EBF4, ECE2, EDA2R, EFCAB5, EHBP1L1, EHD4, EHMT1, EIF2B1, ELAPOR1, ELAVL3, ELN, EML3, ENG, ENOX1, EPHB6,
EPHX3, ERG, EVI5, EYA2, F13A1, FAM111A, FAM111B, FAM120A, FAM135B, FAM167A, FAM171B, FAM184A, FAM184B, FAM90A20, FANCM, FAT3, FBLN7, FBXL2, FBXO32, FCGBP, FCHO1, FCHSD2, FCRL5, FERMT3, FGF12,
FHIT, FITM2, FKBP14, FLG, FLNA, FOXL2, FREM1, FRG2B, FRG2C, FSCB, FTSJ3, FZD10, GABRB2, GABRB3, GALNT17, GALNT6, GARRE1, GAS2L2, GATM, GCDH, GFRA1, GGA2, GJC2, GLI3, GLRX,
GOLGA8A, GPATCH8, GPR108, GPR139, GPR162, GPR176, GPR6, GPRC5C, GPSM2, GRAMD1B, GRB10, GRM8, GRPR, GRXCR1, GSE1, GTF2F1, GUCY2C, GYS2, HBG2, HCN1, HDAC9, HDC, HDLBP, HGD, HIBCH,
HK1, HLA-C, HM13, HMCN1, HOXB13, HRNR, HSD11B1, HSD17B4, HSD17B7, HSD3B1, HSDL1, HSF2, HSPA5, HSPBP1, HYDIN, ICAM1, IDH3A, IFIT1, IFT20, IFT70A, IFT70B, IFT88, IGFN1, IGHV1OR21-1, IGSF3,
IKBKB, IL17RD, IL1RAP, IL6ST, ILKAP, INPP4A, INSC, IQCN, IQSEC1, IRX1, ITGAX, ITGB2, ITGB6, ITPKB, KAT6A, KCNA5, KCNB2, KCNE4, KCNH5, KCNJ3, KCNK18, KCNK9, KCNMA1, KDM7A, KIAA0319,
KIAA1549, KIF13A, KIF5A, KIR2DL4, KLF10, KLHL25, KLHL4, KLHL41, KLHL9, KLRD1, KMO, KMT2C, KMT2D, KRT25, KRT6B, KRTAP1-4, KRTAP9-2, KRTAP9-9, KRTDAP, L3MBTL1, LAMA2, LAMC1, LAMC2, LATS2, LCE1B,
LCE1C, LCE1F, LDLRAP1, LILRA1, LILRB1, LRFN5, LRP1B, LRP2, LRP6, LRRC53, LRRC7, LRRC8E, LRRIQ1, LRRTM4, LY6D, LY6G6F, LY75, LYPD6B, LZTS3, MACF1, MADD, MAGEB18, MAN1C1, MAP3K14, MAP3K20,
MAST3, MBOAT2, MEFV, MEOX1, MGAM, MGAT3, MIA3, MLLT10, MLST8, MMAB, MMS22L, MOB4, MR1, MRAP, MROH2A, MROH2B, MRPL52, MRTFB, MS4A12, MS4A15, MS4A8, MTIF2, MTMR3, MUC16, MUC17,
MUC2, MUC4, MUC5AC, MUC5B, MUS81, MVB12A, MXRA5, MYCBP2, MYCT1, MYH2, MYH6, MYO15A, MYO18B, MYO1F, MYO3B, MYO5C, MYO7B, MYOM2, NANOGP1, NAP1L3, NBAS, NBPF10, NBPF4, NBR1, NCAM2,
NCDN, NCOR2, NDUFB1, NDUFB8, NEB, NEIL2, NEK1, NEURL2, NEUROD1, NGRN, NKX2-5, NLRP12, NLRP13, NLRP3, NLRP7, NOS1, NPIPB3, NPY, NR0B1, NR4A2, NR4A3, NRCAM, NRG2, NRXN1, NTAN1,
NUCKS1, NUP155, OCA2, OCIAD1, OPRK1, OR10AD1, OR10G8, OR10W1, OR13C9, OR13H1, OR1Q1, OR2A7, OR2AJ1, OR2M4, OR2M5, OR2T6, OR4D5, OR4K1, OR4N5, OR4X1, OR52N1, OR5D16, OR5H14, OR5K3, OR6K3,
OR6N1, OR6X1, OR8H3, ORAI3, OSBPL6, OTOG, P3H2, PABIR2, PACC1, PACRG, PACSIN3, PAFAH1B2, PAK5, PALM2AKAP2, PAPOLB, PAPPA2, PARP6, PASD1, PATE1, PBLD, PCDH11Y, PCDH15, PCDHA2, PCDHA6, PCDHGA1,
PCDHGB7, PCLO, PCNT, PCNX1, PDE4DIP, PDE6B, PEX10, PFKL, PGK2, PHACTR2, PHKB, PI15, PI4KA, PIK3CB, PIK3CG, PKD1, PKHD1L1, PKP4, PLA2G4C, PLBD2, PLCB1, PLCB3, PLEKHG1, PLOD2, PLXNA1,
PLXNA4, PNPLA7, POLG2, POLH, POM121L2, POTEA, POTEE, POTEH, PPFIA3, PPM1E, PPP1R13B, PPP1R26, PRCP, PRRC2A, PRRC2C, PRUNE2, PSD3, PSMD5, PTCH1, PTGDS, PTPRB, PTPRH, PTPRU, PWP2, PXN,
PZP, QRFPR, RAB11FIP5, RAB2A, RAB3GAP1, RAB3IP, RAB8B, RAD51D, RAD9B, RALGAPB, RAPGEF5, RAPH1, RASSF6, RB1, RB1CC1, RBM47, REG3G, RELN, RGPD3, RHOU, RIMKLB, RIPOR3, RNASE10, RNASE8, RNF128,
RNF213, ROCK2, RPL38, RPL7A, RPP21, RPP40, RPS27L, RRH, RSBN1, RSL1D1, RTL3, RUSC2, RYR1, RYR3, S1PR2, SACK1C, SALL3, SCAMP3, SCN1A, SCNN1D, SCRN1, SEC14L5, SEC31B, SEL1L2, SELP,
SEMA3E, SEMA4B, SEMA5A, SEMA6A, SERPINA3, SERPINA7, SERPINB6, SERPINB8, SETD1A, SEZ6L, SH3BP4, SH3BP5, SH3GL1, SHMT2, SIGLEC12, SIGLEC9, SIX2, SKOR1, SLAMF1, SLC16A1, SLC18A1, SLC1A7, SLC22A9, SLC25A28, SLC27A1,
SLC30A7, SLC37A3, SLC38A12, SLC44A2, SLC6A1, SLC6A14, SLC6A18, SLC7A2, SLCO1B1, SLCO4A1, SNTG1, SNX5, SP100, SPAG1, SPAG9, SPATA31D1, SPATA31D4, SPATA8, SPATC1, SPIN1, SPNS3, SPPL2A, SPRYD3, SPTAN1, SRCAP,
SRGN, SSH1, SSTR3, SSUH2, ST14, STAB2, STAT6, STEAP1B, STK4, STXBP1, SULT1C4, SUN2, SUN3, SUSD1, SUSD2, SYDE1, SYNE1, SYT13, SYT9, SYTL2, TAB1, TADA3, TAOK2, TARBP1, TAS1R2,
TAS2R40, TBX19, TEP1, TEX11, TFDP3, TFRC, THADA, TJP2, TKTL2, TLN2, TLR3, TMCC3, TMEM132D, TMEM163, TMEM200A, TMEM54, TMPO, TMPRSS5, TMTC2, TNFSF18, TNN, TNR, TONSL, TP53, TPCN2,
TPSB2, TRAF7, TREML2, TREML4, TRIM51, TRIM55, TRPC6, TRPM3, TRPV5, TSC2, TSR1, TTC39B, TTN, TUT7, U2AF1L4, UBN2, UNC45B, UNC5A, UNC79, UNC80, USH2A, USP11, USP38, USP45, UTP20,
VN1R4, VPS13D, WDR70, WDR87, WDR90, WNK1, WWC2, XDH, XIRP2, XPNPEP2, YWHAH, ZBTB38, ZBTB47, ZFAT, ZFHX4, ZMYND10, ZNF19, ZNF208, ZNF213, ZNF222, ZNF234, ZNF280B, ZNF320, ZNF324B, ZNF335,
ZNF347, ZNF43, ZNF442, ZNF443, ZNF500, ZNF519, ZNF563, ZNF599, ZNF655, ZNF675, ZNF678, ZNF713, ZNF729, ZNF736, ZNF750, ZNF77, ZNF786, ZNF8, ZNF831, ZNF844, ZNF845, ZNF93, ZNF99, ZP1, ZSCAN9,
ZSWIM2, ZZEF1
